Organism: Homo sapiens
Source: Human Phenotype Ontology gene annotations

Genes with this phenotype in their diseases (1):
- COL1A1 (collagen type I alpha 1 chain): osteogenesis imperfecta type 1 (OMIM:166200)

Phenotype: Vertebra plana
he term given when a vertebral body has lost almost its entire height anteriorly and posteriorly, representing a very advanced compression fracture.
Identifier: HP:6001053
Synonyms: Pancake vertebra; Silver dollar vertebra
Parent terms: is a Vertebral compression fracture
